Organism: Caenorhabditis elegans
Source: Gene Ontology annotations
Aspect: cellular component
Evidence codes: IBA biological aspect of ancestor; IDA direct assay; IPI physical interaction

Genes annotated directly (2):
- cyk-4 (Rac GTPase-activating protein 1): part of, IDA PMID:11782313; IPI PMID:11782313; IBA
- zen-4 (Kinesin-like protein): part of, IPI PMID:11782313

GO term: centralspindlin complex
A heterotetrameric protein complex playing a key role in the formation of the central spindle in mitosis. Made up of two molecules each of a mitotic kinesin (ZEN-4 in Caenorhabditis elegans or MKLP1 in mammals) and of two molecules each of a GTPase activating protein (GAP) factor (CYK-4 in Caenorhabditis elegans or MgcRacGAP in mammals).
Identifier: GO:0097149
Parent terms: is a intracellular protein-containing complex; part of mitotic spindle
